GO term: neural tube development
Species: Rattus norvegicus
Database: Gene Ontology annotations
Description: The process whose specific outcome is the progression of the neural tube over time, from its formation to the mature structure. The mature structure of the neural tube exists when the tube has been segmented into the forebrain, midbrain, hindbrain and spinal cord regions. In addition neural crest has budded away from the epithelium.
Identifier: GO:0021915
Parent terms: is a tube development; is a epithelium development; part of nervous system development; part of chordate embryonic development
Child terms with annotated genes: neural tube formation (128); neural tube patterning (41); floor plate development (10)
Aspect: biological process
Evidence codes: IEA electronic annotation; ISO sequence orthology; ISS sequence or structural similarity

Genes annotated directly (7):
- Dact1 (dishevelled-binding antagonist of beta-catenin 1): involved in, ISO
- Hes5 (hes family bHLH transcription factor 5): acts upstream of or within, ISO | involved in, ISS
- Kat5 (lysine acetyltransferase 5): involved in, ISO
- Marcks (myristoylated alanine rich protein kinase C substrate): involved in, ISO
- Pax3 (paired box 3): acts upstream of or within, ISO | involved in, IEA
- Pax7 (paired box 7): involved in, IEA
- Trim71 (tripartite motif containing 71): involved in, ISS; ISO

Genes annotated directly: acts upstream of or within, ISO (39):
Ambra1, C2cd3, Cecr2, Dchs1, Epha2, Fkbp8, Gdf7, Gli2, Gli3, Grhl2, Hes1, Hes3, Ift172, Inka1, Intu, Itpk1, Kdm6a, Kif3a, Lrp6, Med12, Nf1, Nog, Notch1, Nup133, Phgdh,
Plod3, Sall1, Sall2, Sall4, Sfrp1, Sfrp2, Stil, Tbc1d32, Tcf7, Tcf7l2, Ttbk2, Tulp3, Wnt5a, Zfp36l1

Genes annotated directly: involved in, IEA; ISO (6):
- Aldh1a2 (aldehyde dehydrogenase 1 family, member A2)
- Dvl1 (dishevelled segment polarity protein 1)
- Pkd1 (polycystin 1, transient receptor potential channel interacting)
- Plxna2 (plexin A2)
- Sema3c (semaphorin 3C)
- Tgfb1 (transforming growth factor, beta 1)

Further genes annotated to more specific terms (139):
- Abl1 (ABL proto-oncogene 1, non-receptor tyrosine kinase)
- Abl2 (ABL proto-oncogene 2, non-receptor tyrosine kinase)
- Adm (adrenomedullin)
- Alx1 (ALX homeobox 1)
- Apaf1 (apoptotic peptidase activating factor 1)
- Arhgap35 (Rho GTPase activating protein 35)
- Arid1a (AT-rich interaction domain 1A)
- Arl13b (ARF like GTPase 13B)
- Atp6ap2 (ATPase H+ transporting accessory protein 2)
- Bbs4 (Bardet-Biedl syndrome 4)
- Bcl10 (BCL10, immune signaling adaptor)
- Bmi1 (BMI1 proto-oncogene, polycomb ring finger)
- Bmp4 (bone morphogenetic protein 4)
- Bmp5 (bone morphogenetic protein 5)
- Bmp7 (bone morphogenetic protein 7)
- Brd2 (bromodomain containing 2)
- Brpf1 (bromodomain and PHD finger containing, 1)
- Casp3 (caspase 3)
- Casp8 (caspase 8)
- Cby1 (chibby 1, beta catenin antagonist)
- Cc2d2a (coiled-coil and C2 domain containing 2A)
- Cdk20 (cyclin-dependent kinase 20)
- Celsr1 (cadherin, EGF LAG seven-pass G-type receptor 1)
- Cfl1 (cofilin 1)
- Cited2 (Cbp/p300 interacting transactivator with ED-rich tail 2)
- Cobl (cordon-bleu WH2 repeat protein)
- Coq7 (coenzyme Q7, hydroxylase)
- Cthrc1 (collagen triple helix repeat containing 1)
- Deaf1 (DEAF1 transcription factor)
- Dlc1 (DLC1 Rho GTPase activating protein)
- Dsp (desmoplakin)
- Dvl2 (dishevelled segment polarity protein 2)
- Dzip1l (DAZ interacting zinc finger protein 1-like)
- En1 (engrailed homeobox 1)
- Enah (ENAH, actin regulator)
- Ferd3l (Fer3-like bHLH transcription factor)
- Fgf8 (fibroblast growth factor 8)
- Folr1 (folate receptor alpha)
- Foxa1 (forkhead box A1)
- Foxa2 (forkhead box A2)
- Foxb1 (forkhead box B1)
- Fuz (fuzzy planar cell polarity protein)
- Fzd3 (frizzled class receptor 3)
- Fzd6 (frizzled class receptor 6)
- Gas1 (growth arrest-specific 1)
- Gatad2a (GATA zinc finger domain containing 2A)
- Gbx2 (gastrulation brain homeobox 2)
- Glmn (glomulin, FKBP associated protein)
- Grhl3 (grainyhead-like transcription factor 3)
- Gsc (goosecoid homeobox)
- Hectd1 (HECT domain E3 ubiquitin protein ligase 1)
- Hif1a (hypoxia inducible factor 1 subunit alpha)
- Ift122 (intraflagellar transport 122)
- Ift140 (intraflagellar transport 140)
- Ift38 (intraflagellar transport 38)
- Ift52 (intraflagellar transport 52)
- Ift54 (intraflagellar transport 54)
- Ift57 (intraflagellar transport 57)
- Ipmk (inositol polyphosphate multikinase)
- Kat2a (lysine acetyltransferase 2A)
- Kdm2a (lysine demethylase 2A)
- Kdm2b (lysine demethylase 2B)
- Kif20b (kinesin family member 20B)
- Lhx2 (LIM homeobox 2)
- Lias (lipoic acid synthetase)
- Lmo4 (LIM domain only 4)
- Lrp2 (LDL receptor related protein 2)
- Luzp1 (leucine zipper protein 1)
- Map3k7 (mitogen activated protein kinase kinase kinase 7)
- Mib1 (MIB E3 ubiquitin protein ligase 1)
- Mks1 (MKS transition zone complex subunit 1)
- Mnx1 (motor neuron and pancreas homeobox 1)
- Mthfd1 (methylenetetrahydrofolate dehydrogenase, cyclohydrolase and formyltetrahydrofolate synthetase 1)
- Mthfd1-ps1 (methylenetetrahydrofolate dehydrogenase, cyclohydrolase and formyltetrahydrofolate synthetase 1, pseudogene 1)
- Mthfd1l (methylenetetrahydrofolate dehydrogenase (NADP+ dependent) 1-like)
- Mthfr (methylenetetrahydrofolate reductase)
- Nckap1 (NCK-associated protein 1)
- Nodal (nodal growth differentiation factor)
- Nup50 (nucleoporin 50)
- Opa1 (OPA1, mitochondrial dynamin like GTPase)
- Ovol2 (ovo-like zinc finger 2)
- Pax2 (paired box 2)
- Pax6 (paired box 6)
- Pfn1 (profilin 1)
- Phactr4 (phosphatase and actin regulator 4)
- Plxnb2 (plexin B2)
- Prickle1 (prickle planar cell polarity protein 1)
- Prkaca (protein kinase cAMP-activated catalytic subunit alpha)
- Prkacb (protein kinase cAMP-activated catalytic subunit beta)
- Psen1 (presenilin 1)
- Psen2 (presenilin 2)
- Ptch1 (patched 1)
- Ptk7 (protein tyrosine kinase 7)
- Rab23 (RAB23, member RAS oncogene family)
- Rala (RAS like proto-oncogene A)
- Rara (retinoic acid receptor, alpha)
- Rarg (retinoic acid receptor, gamma)
- Rgma (repulsive guidance molecule BMP co-receptor a)
- Rnf220 (ring finger protein 220)
- Rock2 (Rho-associated coiled-coil containing protein kinase 2)
- Rpgrip1l (Rpgrip1-like)
- Rps7 (ribosomal protein S7)
- Scrib (scribble planar cell polarity protein)
- Sdc4 (syndecan 4)
- Sema4c (semaphorin 4C)
- Setd2 (SET domain containing 2, histone lysine methyltransferase)
- Shh (sonic hedgehog signaling molecule)
- Shroom3 (shroom family member 3)
- Ski (Ski proto-oncogene)
- Smo (smoothened, frizzled class receptor)
- Sox17 (SRY-box transcription factor 17)
- Specc1l (sperm antigen with calponin homology and coiled-coil domains 1-like)
- Spint1 (serine peptidase inhibitor, Kunitz type 1)
- Spint2 (serine peptidase inhibitor, Kunitz type, 2)
- Ssbp3 (single stranded DNA binding protein 3)
- St14 (ST14 transmembrane serine protease matriptase)
- Stk3 (serine/threonine kinase 3)
- Stk4 (serine/threonine kinase 4)
- Sufu (SUFU negative regulator of hedgehog signaling)
- Tbxt (T-box transcription factor T)
- Tctn1 (tectonic family member 1)
- Tead2 (TEA domain transcription factor 2)
- Tfap2a (transcription factor AP-2 alpha)
- Tgfb2 (transforming growth factor, beta 2)
- Tgif1 (TGFB-induced factor homeobox 1)
- Tmed2 (transmembrane p24 trafficking protein 2)
- Tmem107 (transmembrane protein 107)
- Traf6 (TNF receptor associated factor 6)
- Tsc1 (TSC complex subunit 1)
- Tsc2 (TSC complex subunit 2)
- Twist1 (twist family bHLH transcription factor 1)
- Vangl2 (VANGL planar cell polarity protein 2)
- Vasp (vasodilator-stimulated phosphoprotein)
- Wdr83 (WD repeat domain 83)
- Wnt1 (Wnt family member 1)
- Wnt3a (Wnt family member 3A)
- Zeb2 (zinc finger E-box binding homeobox 2)
- Zic2 (Zic family zinc finger 2)
- Zic5 (Zic family zinc finger 5)
